Gene list: Cholesterol Biosynthesis(Homo sapiens)
Species: Homo sapiens
Database: Harmonizome dataset WikiPathways Pathways
Link: http://www.wikipathways.org/instance/WP197_r81059
Set type: pathway

Genes (15):
- CYP51A1 (cytochrome P450 family 51 subfamily A member 1)
- DHCR7 (7-dehydrocholesterol reductase)
- FDFT1 (farnesyl-diphosphate farnesyltransferase 1)
- FDPS (farnesyl diphosphate synthase)
- HMGCR (3-hydroxy-3-methylglutaryl-CoA reductase)
- HMGCS1 (3-hydroxy-3-methylglutaryl-CoA synthase 1)
- IDI1 (isopentenyl-diphosphate delta isomerase 1)
- LSS (lanosterol synthase)
- MSMO1 (methylsterol monooxygenase 1)
- MVD (mevalonate diphosphate decarboxylase)
- MVK (mevalonate kinase)
- NSDHL (NAD(P) dependent 3-beta-hydroxysteroid dehydrogenase NSDHL)
- PMVK (phosphomevalonate kinase)
- SC5D (sterol-C5-desaturase)
- SQLE (squalene epoxidase)
